PMC6532024 F3
Homo sapiens, Enrichr library PFOCR Pathways 2023

Study: PMC6532024
Set type: genes read from a pathway figure of a published paper
Resource: https://pfocr.wikipathways.org/

Genes (9):
TRAF6, MALT1, CXCL2, CXCL1, BCL10, CARD14, SAA2, SAA1, CCL20
